# CIC human tf ARCHS4 coexpression

Organism: Homo sapiens
Source: Enrichr library ARCHS4 TFs Coexp
Set type: genes whose expression correlates most with the named gene across public RNA-seq samples
Resource: http://amp.pharm.mssm.edu/archs4

Genes (299):
KDM5C, SRCAP, PKD1P6, FZR1, SETD1B, SPTAN1, NACC2, STRN4, MGAT4B, KLF16, DNAJC5, FAM193B, CLSTN1, SNRNP70, GSK3A, SBF1, SETD1A, PLCG1, TBC1D10B, TSC2, KCNC3, TNPO2, RP11-958N24.1, TTYH3, EML3,
HNRNPUL2-BSCL2, DNM2, STAT6, DAB2IP, WDR81, SREBF2, ZYX, TUBGCP6, KDM6B, PI4KA, ZNF316, PPP1R12C, PACS2, ATG2A, PKD1, KLF13, NPIPA1, CTDNEP1, CHD3, BTBD2, ARAP1, GIT1, SF1, ZDHHC8, SGSM2,
UPF1, UBTF, KDM2A, GIGYF1, RABL6, INO80E, SF3A2, HCFC1, MTA1, TRAPPC10, MLLT6, LRP10, CLCN7, MED12, SH3GLB2, CEP170B, PRRC2A, CHERP, MTCL2, NFIC, CSK, ATN1, TRAF7, AXIN1, RAPGEF1,
NACC1, CABIN1, NDST1, ATP13A1, ZBTB7B, PNPLA6, INTS1, GNB2, HDAC10, RTEL1-TNFRSF6B, FAM53B, TMEM259, PTPN23, XAB2, RAB35, KHSRP, PCNX3, PITPNM1, RAVER1, SMG5, CLASRP, RAB43, KMT2D, MEF2D, ACIN1,
TSC22D4, PLEKHM2, NUMA1, ZNF512B, SCAF1, LMF2, PKD1P1, DCAF15, INF2, EPN1, CPSF1, MPRIP, MAFK, PACS1, GNAI2, PPP6R1, BAZ2A, DENND4B, GAA, PTOV1, ATXN7L3, TGFB1, U2AF2, MXD4, CSNK1G2,
MOGS, SYMPK, CTDSP1, RPTOR, SLC38A10, RNF44, CLPTM1, MAZ, ZNF598, TMEM94, CRTC1, ZNF592, CLSTN3, MAPKAPK2, TPCN1, RNPEPL1, CUL9, LDB1, SBNO2, NELFB, TOM1L2, IRF2BP1, SIN3B, ARHGEF1, SCRIB,
LZTS2, SH3BP5L, ZBTB4, PBX2, MAP3K11, ABR, NCOR2, MAML1, CAPN15, CAPNS1, REXO1, WDTC1, MICAL1, LRCH4, RERE, MAN2C1, MINK1, ARHGEF2, SH2B1, ARHGDIA, BAG6, AKT1, MBD6, DVL1, CNOT3,
SEPTIN9, ADD1, CTDSP2, MYH9, ARFGAP1, FBRS, DGKQ, OGFR, GRK2, KIFC2, POM121, RALGDS, TNK2, MED15, HNRNPUL1, TNRC18, ZSWIM8, IQSEC1, MGRN1, ZMIZ2, RHOT2, ZC3H7B, ABCA2, CENPB, NBEAL2,
PRRC2B, FBRSL1, FBXL19, NEURL4, USP19, WIZ, LTBP3, RP11-1212A22.1, SLC4A2, TBC1D9B, NDOR1, PIEZO1, KLC2, SUPT6H, WASH5P, USF2, SYNGAP1, TFE3, SREBF1, DGKZ, DNAJB2, SRRM2, SAMD4B, ABHD17A, MAPK8IP3,
EDC4, HTT, TLN1, SDF4, RAB11FIP3, MAST2, TLE5, CAMTA2, ARHGEF11, CIZ1, ARHGAP33, MYO9B, CCAR2, CRTC2, SKI, CPSF7, HDAC5, ARHGEF18, ATXN2L, PHC2, SEC16A, NISCH, ANKRD52, CSNK1D, HNRNPUL2,
RAI1, TMEM184B, GAK, KMT2B, MED25, PRKACA, GRINA, PLEC, ULK1, PLXNB2, HDAC7, MTSS2, TAF1C, ZNF865, EHBP1L1, FOXP4, CICP14, PKN1, DVL3, BCL9L, PPP6R2, AKT2, MEGF8, ATP13A2, STK11,
RIPOR1, AKAP8L, SELENON, ANAPC2, SUPT5H, LEMD2, MLLT1, KDM4B, ERF, GNB1, TYK2, SUN2, DOT1L, ACAP3, PIP5K1C, LENG8, INPPL1, NUCB1, TAOK2, PPP1R9B, RPS6KA4, RUSF1, PRKCSH, MAP7D1
